Organism: Mus musculus
Source: miEAA, miRPathDB GO Biological process mature

microRNAs (6):
mmu-miR-135a-5p, mmu-miR-186-5p, mmu-miR-2861, mmu-miR-135b-5p, mmu-miR-1932, mmu-miR-450a-5p

microRNA set: positive regulation of transcription by RNA polymerase II
